GO term: acyltransferase activity
Species: Arabidopsis thaliana
Database: Gene Ontology annotations
Description: Catalysis of the transfer of an acyl group from one compound (donor) to another (acceptor).
Identifier: GO:0016746
Synonyms: transferase activity, transferring acyl groups
Parent terms: is a transferase activity
Child terms with annotated genes: acyltransferase activity, transferring groups other than amino-acyl groups (346); aminoacyltransferase activity (618); acyltransferase activity, acyl groups converted into alkyl on transfer (16); amino acid acyltransferase activity (9)
Aspect: molecular function
Further genes annotated only to more specific terms: 914
Evidence codes: IBA biological aspect of ancestor; IDA direct assay; IEA electronic annotation; TAS traceable author statement

Genes annotated directly (11):
- AT1G75880 (SGNH hydrolase-type esterase superfamily protein): enables, TAS PMID:7610479; IEA
- AT1G75890 (GDSL-like Lipase/Acylhydrolase superfamily protein): enables, TAS PMID:7610479; IEA
- AT1G75900 (GDSL-like Lipase/Acylhydrolase superfamily protein): enables, TAS PMID:7610479; IEA
- AT1G75920 (GDSL-like Lipase/Acylhydrolase superfamily protein): enables, TAS PMID:7610479; IEA
- At1g78690p (Phospholipid/glycerol acyltransferase family protein): enables, IDA PMID:19447891; IDA PMID:21803774; IEA
- EXL4: enables, TAS PMID:7610479; IEA
- EXL6: enables, TAS PMID:7610479; IEA
- LPAT4 (lysophosphatidyl acyltransferase 4): enables, IEA; IBA
- LPAT5 (lysophosphatidyl acyltransferase 5): enables, IEA; IBA
- LPLAT1 (MBOAT (membrane bound O-acyl transferase) family protein): enables, IDA PMID:23150634; IBA
- LPLAT2 (MBOAT (membrane bound O-acyl transferase) family protein): enables, IDA PMID:23150634; IBA

Genes annotated directly: enables, IEA (77):
AACT1, ACAT2, AT1G20120, AT1G20130, AT1G20132, AT1G20135, AT1G23500, AT1G54220, AT1G58525, AT1G58725, AT1G59030, AT1G59406, AT1G73610, AT1G80950, AT2G04540, AT2G45670, AT3G05510, AT3G11325, AT3G13930, AT3G14820, AT3G43550, AT3G43570, AT4G00040, AT4G17910, AT4G26910,
AT5G03810, AT5G03820, AT5G55070, AT5G63170, ATS1, ATS2, BCE2, EMB3003, FAB1, GPAT1, GPAT2, GPAT3, GPAT4, GPAT5, GPAT6, GPAT7, GPAT8, GPAT9, HMGS, KAS III, KASI, KAT5, KCS1, KCS10, KCS11,
KCS12, KCS13, KCS14, KCS15, KCS16, KCS17, KCS18, KCS19, KCS2, KCS20, KCS21, KCS3, KCS4, KCS5, KCS6, KCS7, KCS8, KCS9, LAP5, LAP6, LPAT2, LPAT3, LTA2, LTA3, PKT3,
PKT4, TT4

Genes annotated directly: enables, IBA (11):
- AT1G03495 (HXXXD-type acyl-transferase family protein)
- AT1G03940 (HXXXD-type acyl-transferase family protein)
- AT1G24420 (HXXXD-type acyl-transferase family protein)
- AT1G24430 (HXXXD-type acyl-transferase family protein)
- AT3G26040 (HXXXD-type acyl-transferase family protein)
- AT3G30280 (HXXXD-type acyl-transferase family protein)
- AT4G15390 (HXXXD-type acyl-transferase family protein)
- AT5G23970 (HXXXD-type acyl-transferase family protein)
- AT5G47950 (HXXXD-type acyl-transferase family protein)
- AT5G47980 (HXXXD-type acyl-transferase family protein)
- BIA1 (HXXXD-type acyl-transferase family protein)
